# PMC7697665 F4

Organism: Homo sapiens
Source: Enrichr library PFOCR Pathways 2023
Set type: genes read from a pathway figure of a published paper
Resource: https://pfocr.wikipathways.org/

Genes (18):
AK1, FADD, IRAK1, IRAK2, IRAK4, IRF3, MYD88, RNF11, TAB2, TAB3, TAX1BP1, TBK1, TRADD, TRAF2, TRAF3, TRAF5, TRAF6, TRIM25

Study: PMC7697665
